# Pancreatic Fistula

Organism: Rattus norvegicus
Source: Rat Genome Database disease ontology annotations
Evidence codes: ISO sequence orthology

Abnormal passage communicating with the PANCREAS.

Genes annotated directly (1):
- Alb (albumin): spontaneous, ISO PMID:23225108

Identifier: DOID:9001361
Synonyms: Pancreatic Fistulas
Parent terms: is a pancreas disease; is a Digestive System Fistula
